apoptotic process involved in blood vessel morphogenesis
Danio rerio, Gene Ontology annotations

Any apoptotic process that is involved in blood vessel morphogenesis.

Identifier: GO:1902262
Synonyms: apoptotic cell death involved in patterning of blood vessels; apoptotic programmed cell death involved in patterning of blood vessels; programmed cell death by apoptosis involved in patterning of blood vessels
Parent terms: is a apoptotic process involved in morphogenesis; part of blood vessel morphogenesis
Aspect: biological process
Evidence codes: IMP mutant phenotype

Genes annotated directly (4):
- angptl4 (angiopoietin like 4): acts upstream of or within, IMP PMID:27834691
- cdh13 (cadherin 13, H-cadherin (heart)): acts upstream of or within, IMP PMID:27834691
- perp (p53 apoptosis effector related to pmp22): acts upstream of or within, IMP PMID:27834691
- tp53 (tumor protein p53): acts upstream of or within, IMP PMID:27834691
